# lipid import into cell

Organism: Homo sapiens
Source: Harmonizome dataset GO Biological Process Annotations 2023
Set type: biological process
Association: gene-biological process associations from curated gene annotations
Measurement: association by literature curation

Genes (10):
- ACSL1 (acyl-CoA synthetase long chain family member 1)
- ACSL3 (acyl-CoA synthetase long chain family member 3)
- CD36 (CD36 molecule (CD36 blood group))
- PLPPR4 (phospholipid phosphatase related 4)
- RPS6KB1 (ribosomal protein S6 kinase B1)
- SLC27A1 (solute carrier family 27 member 1)
- SLC27A2 (solute carrier family 27 member 2)
- SLC27A4 (solute carrier family 27 member 4)
- SPX (spexin hormone)
- STRA6 (signaling receptor and transporter of retinol STRA6)

Link: http://amigo.geneontology.org/amigo/term/GO_0140354
